Organism: Mus musculus
Source: Alliance of Genome Resources disease annotations
Evidence codes: IEA electronic annotation

Associated genes (2):
- Slc6a3 (solute carrier family 6 (neurotransmitter transporter, dopamine), member 3): implicated via orthology, IEA based on DAT (Dme), SLC6A3 (Hsa)
- Slc6a2 (solute carrier family 6 (neurotransmitter transporter, noradrenalin), member 2): implicated via orthology, IEA based on DAT (Dme)

Disease: classic dopamine transporter deficiency syndrome
A dopamine transporter deficiency syndrome characterized by infantile onset of chorea, dystonia, ballismus, and orolingual dyskinesia followed by progressive parkinsonism-dystonia that has material basis in homozygous or compound heterozygous mutation in the SLC6A3 gene on chromosome 5p15.33. Another distinct feature is an elevated homovanillic acid to hydroxyindoleacetic acid ratio in cerebrospinal fluid.
Identifier: DOID:0070489
Synonyms: classic DTDS; infantile parkinsonism-dystonia 1; PKDYS1
Parent terms: is a autosomal recessive disease; is a dopamine transporter deficiency syndrome
